Organism: Homo sapiens
Source: miEAA, miRPathDB GO Cellular component mature

microRNAs (36):
- hsa-miR-149-5p
- hsa-miR-17-5p
- hsa-miR-103a-3p
- hsa-miR-519a-3p
- hsa-miR-192-5p
- hsa-miR-615-3p
- hsa-miR-3162-3p
- hsa-miR-378a-3p
- hsa-miR-130b-3p
- hsa-miR-155-5p
- hsa-miR-193b-3p
- hsa-miR-106b-5p
- hsa-miR-16-5p
- hsa-miR-99b-3p
- hsa-miR-148a-3p
- hsa-miR-1229-3p
- hsa-miR-181b-5p
- hsa-miR-6507-5p
- hsa-miR-92a-3p
- hsa-miR-519c-3p
- hsa-miR-4475
- hsa-miR-3148
- hsa-miR-484
- hsa-miR-301a-3p
- hsa-miR-215-5p
- hsa-miR-19b-3p
- hsa-miR-524-5p
- hsa-miR-494-3p
- hsa-miR-15a-5p
- hsa-miR-26a-5p
- hsa-miR-195-5p
- hsa-miR-186-5p
- hsa-miR-519b-3p
- hsa-miR-205-5p
- hsa-miR-4468
- hsa-miR-15b-5p

microRNA set: microtubule cytoskeleton
